Organism: Danio rerio
Source: Alliance of Genome Resources disease annotations
Evidence codes: IEA electronic annotation

Associated genes (1):
- cst3 (cystatin C (amyloid angiopathy and cerebral hemorrhage)): implicated via orthology, IEA based on CST3 (Hsa)

Disease: autosomal dominant adult-onset leukodystrophy without amyloid angiopathy
A leukodystrophy characterized by adult onset of variable neurologic symptoms, including recurrent hemiplegic migraine associated with transient focal deficits, progressive motor abnormalities, and cognitive decline; brain imaging changes involving the deep cerebral white matter, posterior limb of the internal capsule, middle cerebellar peduncles, cerebral peduncles, and globus pallidus; micro- to macrocystic degeneration and cystatin C aggregates in the neuropil; and decreased cystatin C levels in serum and cerebrospinal fluid that has material basis in heterozygous mutation in the CST3 gene on chromosome 20p11.
Identifier: DOID:0070788
Synonyms: ADLDWA
Parent terms: is a autosomal dominant disease; is a leukodystrophy
